Organism: Mus musculus
Source: miEAA, miRTarBase mature

microRNAs (2):
- mmu-miR-297a-5p
- mmu-miR-1199-5p

microRNA set: Lingo3
